Organism: Homo sapiens
Source: Harmonizome dataset GO Biological Process Annotations 2025
Set type: biological process
Association: gene-biological process associations from curated gene annotations
Measurement: association by literature curation

Genes (13):
- DIP2A (DIP2 acetate--CoA ligase A)
- PDHA1 (pyruvate dehydrogenase E1 subunit alpha 1)
- PDHX (pyruvate dehydrogenase complex component X)
- PDHA2 (pyruvate dehydrogenase E1 subunit alpha 2)
- PPCS (phosphopantothenoylcysteine synthetase)
- DLAT (dihydrolipoamide S-acetyltransferase)
- PDHB (pyruvate dehydrogenase E1 subunit beta)
- ACLY (ATP citrate lyase)
- MLYCD (malonyl-CoA decarboxylase)
- LDHD (lactate dehydrogenase D)
- SOAT1 (sterol O-acyltransferase 1)
- ACSS1 (acyl-CoA synthetase short chain family member 1)
- ACSS2 (acyl-CoA synthetase short chain family member 2)

Set: acetyl-CoA biosynthetic process
The chemical reactions and pathways resulting in the formation of acetyl-CoA, a derivative of coenzyme A in which the sulfhydryl group is acetylated. (Gene Ontology, GO_0006085)
Link: http://amigo.geneontology.org/amigo/term/GO:0006085
